# proteasomal ubiquitin-independent protein catabolic process

Organism: Arabidopsis thaliana
Source: Gene Ontology annotations
Aspect: biological process
Evidence codes: IBA biological aspect of ancestor

The chemical reactions and pathways resulting in the breakdown of a protein or peptide by hydrolysis of its peptide bonds that is mediated by the proteasome but do not involve ubiquitin.

Genes annotated directly (1):
- PA200 (proteasome activating protein 200): involved in, IBA

Identifier: GO:0010499
Parent terms: is a proteasomal protein catabolic process
